# delayed onset of increase in RNA level during cellular response to oxidative stress

Organism: Schizosaccharomyces pombe
Source: PomBase single-locus phenotype annotations

A cell phenotype in which an increase in RNA level that occurs as part of a cellular response to oxidative stress begins later than normal. Total RNA or a specific RNA, such as the mRNA transcribed from a gene of interest, may be affected.

Genes whose perturbation gives this phenotype (1):
- sin1 (MAP kinase-interacting protein Sin1): sin1delta (deletion, cell growth assay) PMID:10428959

Further genes annotated to more specific terms (3):
cpc2, win1, wis4

Identifier: FYPO:0007793
Synonyms: delayed increase in RNA level during cellular response to oxidative stress; delayed onset of increase in RNA level during cellular response to oxidative stress during vegetative growth; delayed onset of increase in RNA level in response to oxidative stress; delayed onset of increase in transcript level during cellular response to oxidative stress
Parent terms: is a abnormal cellular response to oxidative stress during vegetative growth
Child terms with annotated genes: delayed onset of increase in RNA level during cellular response to hydrogen peroxide (3)
